# PTGS1

Organism: Homo sapiens
Source: miEAA, miRTarBase mature

microRNAs (29):
hsa-miR-6515-5p, hsa-miR-626, hsa-miR-1913, hsa-miR-4721, hsa-miR-125a-5p, hsa-miR-1249-5p, hsa-miR-874-3p, hsa-miR-18a-3p, hsa-miR-6797-5p, hsa-miR-4675, hsa-miR-3651, hsa-miR-4319, hsa-miR-124-3p, hsa-miR-6799-3p, hsa-miR-3173-5p, hsa-miR-6876-3p, hsa-miR-632, hsa-miR-4324, hsa-miR-7847-3p, hsa-miR-346, hsa-miR-4288, hsa-miR-324-3p, hsa-miR-3120-5p, hsa-miR-4446-3p, hsa-miR-7976,
hsa-miR-146b-3p, hsa-miR-125b-5p, hsa-miR-7153-5p, hsa-miR-4741
